# gastrulation (GO:0007369)

Organism: Caenorhabditis elegans
Source: WormEnrichr library GO Biological Process AutoRIF
Set type: genes linked to the term through PubMed papers that mention both

Genes (77):
- abi-1 (SH3 domain-containing protein)
- ama-1 (DNA-directed RNA polymerase II subunit RPB1)
- apr-1 (Adenomatous polyposis coli protein;Adenomatous polyposis coli protein-related protein 1)
- B0280.11 (Putative tyrosine-protein phosphatase B0280.11)
- cdc-42 (Cell division control protein 42 homolog)
- ced-10 (Ras-related protein ced-10)
- ced-2 (Cell death abnormality protein 2;SH3 domain-containing protein)
- ceh-10 (Homeobox protein ceh-10)
- ceh-13 (Homeobox protein ceh-13)
- che-14 (SSD domain-containing protein)
- cul-2 (Cullin-2)
- cul-3 (Cullin family profile domain-containing protein;Cullin neddylation domain-containing protein;Cullin-3)
- cyk-4 (Rac GTPase-activating protein 1)
- dlg-1 (Disks large homolog 1)
- dpy-27 (Chromosome condensation protein dpy-27)
- dyf-11 (TRAF3-interacting protein 1)
- gad-1 (Gastrulation defective protein 1)
- gex-2 (Cytoplasmic FMR1-interacting protein homolog)
- gex-3 (Membrane-associated protein gex-3)
- glp-1 (glp-1/Notch intracellular domain)
- gsk-3 (Glycogen synthase kinase-3)
- hlh-16 (BHLH domain-containing protein)
- itr-1 (Inositol 1,4,5-trisphosphate receptor itr-1)
- lem-2 (LEM protein 2)
- let-60 (Ras protein let-60)
- lig-4 (DNA ligase IV)
- lin-11 (Protein lin-11)
- lin-26 (Transcription factor lin-26)
- lin-44 (Abnormal cell lineage protein 44)
- lit-1 (Serine/threonine kinase NLK)
- mab-21 (Protein male abnormal 21)
- mbk-2 (Dual specificity tyrosine-phosphorylation-regulated kinase mbk-2)
- mec-3 (Mechanosensory protein 3)
- mei-1 (Meiotic spindle formation protein mei-1)
- mel-26 (Protein maternal effect lethal 26;Protein roadkill)
- mig-22 (Chondroitin sulfate synthase mig-22)
- mom-5 (Protein mom-5)
- mrck-1 (Serine/threonine-protein kinase mrck-1;non-specific serine/threonine protein kinase)
- nmy-2 (Myosin-11)
- npp-19 (Nucleoporin NUP35)
- npp-8 (Nucleoporin Nup133/Nup155-like C-terminal domain-containing protein;Nucleoporin Nup133/Nup155-like N-terminal domain-containing protein;Nucleoporin_N domain-containing protein)
- pat-10 (EF-hand domain-containing protein)
- pha-4 (Defective pharyngeal development protein 4)
- pie-1 (Pharynx and intestine in excess protein 1)
- pop-1 (Protein pop-1)
- ptp-3 (Tyrosine-protein phosphatase Lar-like;protein-tyrosine-phosphatase)
- rho-1 (Ras-like GTP-binding protein rhoA)
- rib-1 (Exostosin-1 homolog)
- rib-2 (Exostosin-like-3 homolog)
- sax-3 (Protein sax-3)
- sax-7 (Fibronectin type-III domain-containing protein;Neuroglian)
- sdc-2 (Sex determination and dosage compensation protein sdc-2)
- sdn-1 (Syndecan;putative syndecan)
- sec-23 (Protein transport protein SEC23)
- sfa-1 (Branchpoint-bridging protein)
- skn-1 (BZIP domain-containing protein;Protein skinhead-1)
- slt-1 (Slit homolog 1 protein)
- sptf-3 (Specificity protein transcription factor 3)
- srgp-1 (Rho-GAP domain-containing protein)
- tam-1 (RING-type domain-containing protein)
- tbx-2 (T-box protein 2)
- tbx-35 (T-box transcription factor tbx-35)
- tbx-37 (T-box protein 37)
- tbx-38 (T-box protein 38)
- tni-1 (Troponin I 1)
- tni-3 (Troponin I 3)
- tni-4 (Troponin I 4)
- unc-27 (Troponin I 2)
- unc-34 (VASP tetramerization domain-containing protein;VASP_tetra domain-containing protein;WH1 domain-containing protein)
- unc-68 (Ryanodine receptor)
- vab-1 (Ephrin receptor 1)
- wdr-48 (WD repeat-containing protein 48 homolog)
- wrm-1 (Armadillo repeat-containing protein wrm-1)
- wsp-1 (CRIB domain-containing protein)
- wve-1 (WH2 domain-containing protein;Wiskott-Aldrich syndrome protein family member)
- xol-1 (XO lethal protein 1)
- zen-4 (Kinesin-like protein)
